Set: Connective Tissue Type Mast cell - Respiratory System
Species: Homo sapiens
Database: Enrichr library HuBMAP ASCTplusB augmented 2022
Set type: marker genes of a cell type
Resource: https://hubmapconsortium.github.io/ccf-asct-reporter/

Genes (102):
- A2M (alpha-2-macroglobulin)
- ACKR1 (atypical chemokine receptor 1 (Duffy blood group))
- ADAMTSL2 (ADAMTS like 2)
- ADH1B (alcohol dehydrogenase 1B (class I), beta polypeptide)
- AIF1 (allograft inflammatory factor 1)
- AQP9 (aquaporin 9)
- ARHGEF15 (Rho guanine nucleotide exchange factor 15)
- C1QA (complement C1q A chain)
- C1QB (complement C1q B chain)
- C1QC (complement C1q C chain)
- C1QTNF7 (C1q and TNF related 7)
- C7 (complement C7)
- CCL13 (C-C motif chemokine ligand 13)
- CCL14 (C-C motif chemokine ligand 14)
- CCL18 (C-C motif chemokine ligand 18)
- CCL21 (C-C motif chemokine ligand 21)
- CD1C (CD1c molecule)
- CD300A (CD300a molecule)
- CD300LF (CD300 molecule like family member f)
- CD34 (CD34 molecule)
- CD86 (CD86 molecule)
- CD93 (CD93 molecule)
- CLEC10A (C-type lectin domain containing 10A)
- CLEC3B (C-type lectin domain family 3 member B)
- CMA1 (chymase 1)
- COL6A5 (collagen type VI alpha 5 chain)
- COX4I2 (cytochrome c oxidase subunit 4I2)
- CPA3 (carboxypeptidase A3)
- CSF2RB (colony stimulating factor 2 receptor subunit beta)
- CTSG (cathepsin G)
- CXCL9 (C-X-C motif chemokine ligand 9)
- CYYR1 (cysteine and tyrosine rich 1)
- FCER1A (Fc epsilon receptor Ia)
- FCGR3A (Fc gamma receptor IIIa)
- FGR (FGR proto-oncogene, Src family tyrosine kinase)
- FHL5 (four and a half LIM domains 5)
- FMO2 (flavin containing dimethylaniline monoxygenase 2)
- FOLR2 (folate receptor beta)
- FPR3 (formyl peptide receptor 3)
- GIMAP8 (GTPase, IMAP family member 8)
- GJA4 (gap junction protein alpha 4)
- HCK (HCK proto-oncogene, Src family tyrosine kinase)
- HDC (histidine decarboxylase)
- HK3 (hexokinase 3)
- HLA-DRA (major histocompatibility complex, class II, DR alpha)
- HPGDS (hematopoietic prostaglandin D synthase)
- IGHA1 (immunoglobulin heavy constant alpha 1)
- IGHA2 (immunoglobulin heavy constant alpha 2 (A2m marker))
- IGHG1 (immunoglobulin heavy constant gamma 1 (G1m marker))
- IGHG2 (immunoglobulin heavy constant gamma 2 (G2m marker))
- IGHG3 (immunoglobulin heavy constant gamma 3 (G3m marker))
- IGHG4 (immunoglobulin heavy constant gamma 4 (G4m marker))
- IGHM (immunoglobulin heavy constant mu)
- IGHV3-23 (immunoglobulin heavy variable 3-23)
- IGKC (immunoglobulin kappa constant)
- IGKV3-20 (immunoglobulin kappa variable 3-20)
- IGKV4-1 (immunoglobulin kappa variable 4-1)
- IGLC1 (immunoglobulin lambda constant 1)
- IGLC2 (immunoglobulin lambda constant 2)
- IGLC3 (immunoglobulin lambda constant 3 (Kern-Oz+ marker))
- IGLL5 (immunoglobulin lambda like polypeptide 5)
- IGLV2-14 (immunoglobulin lambda variable 2-14)
- IGLV2-23 (immunoglobulin lambda variable 2-23)
- IGLV3-1 (immunoglobulin lambda variable 3-1)
- IGLV6-57 (immunoglobulin lambda variable 6-57)
- ITGA9 (integrin subunit alpha 9)
- JCHAIN (joining chain of multimeric IgA and IgM)
- KIT (KIT proto-oncogene, receptor tyrosine kinase)
- LILRB2 (leukocyte immunoglobulin like receptor B2)
- LY86 (lymphocyte antigen 86)
- LYVE1 (lymphatic vessel endothelial hyaluronan receptor 1)
- MARCO (macrophage receptor with collagenous structure)
- MNDA (myeloid cell nuclear differentiation antigen)
- MPEG1 (macrophage expressed 1)
- MRC1 (mannose receptor C-type 1)
- MS4A4A (membrane spanning 4-domains A4A)
- MS4A7 (membrane spanning 4-domains A7)
- NCF1C (neutrophil cytosolic factor 1C (pseudogene))
- PEBP4 (phosphatidylethanolamine binding protein 4)
- PLVAP (plasmalemma vesicle associated protein)
- RAMP3 (receptor activity modifying protein 3)
- RNASE6 (ribonuclease A family member 6)
- SELP (selectin P)
- SFTPA1 (surfactant protein A1)
- SFTPA2 (surfactant protein A2)
- SFTPB (surfactant protein B)
- SFTPC (surfactant protein C)
- SFTPD (surfactant protein D)
- SIGLEC1 (sialic acid binding Ig like lectin 1)
- SIGLEC6 (sialic acid binding Ig like lectin 6)
- SIGLEC7 (sialic acid binding Ig like lectin 7)
- SPARCL1 (SPARC like 1)
- SPI1 (Spi-1 proto-oncogene)
- TMEM273 (transmembrane protein 273)
- TPSAB1 (tryptase alpha/beta 1)
- TPSB2 (tryptase beta 2)
- TPSD1 (tryptase delta 1)
- TREM2 (triggering receptor expressed on myeloid cells 2)
- TYROBP (transmembrane immune signaling adaptor TYROBP)
- VSIG4 (V-set and immunoglobulin domain containing 4)
- VWF (von Willebrand factor)
- WDFY4 (WDFY family member 4)
